# Split hand foot malformation

Organism: Homo sapiens
Source: Enrichr library Rare Diseases AutoRIF Gene Lists
Set type: genes associated with a disease
Resource: https://amp.pharm.mssm.edu/geneshot/

Genes (146):
GJA1, HEY2, ASNS, PIP, BHLHA9, TBX18, HOXD13, RYK, LHX1, WNT5A, FGF8, FLT4, ZIC2, NPL, LMTK2, LBX1, TFAP2B, ITCH, ADM, BTRC, SLC25A13, EPS15L1, NIPBL, GBX2, RAC1,
USP7, BMP7, HOXD9, ATOH1, SNX3, BRCA2, VANGL2, MDM2, GLI2, ROR2, GLI3, EVX2, EDARADD, FGFR2, SMS, ABR, SAMD1, MSC, FRS2, CRK, DLX1, DPCD, LRRTM1, SP8, BRCA1,
EDAR, HAND2, SRI, WNT10A, SUFU, TLX1, AMN, PDGFC, BMPER, PAX9, ANG, HOXA13, SUMO1, TG, EDA, FGF2, NOTCH1, GREM2, CDH3, PIN1, LRP6, CALR3, TAC1, PTER, INHBB,
SRC, FBXW4, LEF1, DLX3, IRF6, PAX2, FGFR1, DYNC1LI1, TP53, BMPR1B, GLRB, FZD6, SP6, PORCN, DLX2, EN1, INSIG2, KRIT1, MSX1, SHH, PDGFRB, MPG, RAD21, FZD8, WNT7A,
BCR, PDLIM7, EBF1, DLX6, WNT10B, NUS1, GATA4, MYC, POLL, EPS15, GLI1, DYNC1I1, HDAC8, CHAT, PALM, CKAP4, COL1A2, INS, MSX2, ZNF32, NEB, HMX2, SMC1A, OCM, STAR,
EP300, RUNX2, RBP4, TES, BMP4, SGCE, SEM1, ADA, KRT17, SMC3, AXIN2, GDF6, RALB, DLX5, TP63, SUMO2, GRIA2, YWHAE, VIP, POLI, GRB2
